regulation of apoptotic DNA fragmentation
Homo sapiens, miEAA, miRPathDB GO Biological process mature

microRNAs (3):
hsa-miR-155-5p, hsa-miR-34a-5p, hsa-miR-365a-3p
